# regulation of G1/S transition of mitotic cell cycle

Organism: Candida albicans SC5314
Source: Gene Ontology annotations
Aspect: biological process
Evidence codes: IEA electronic annotation

Any signaling pathway that modulates the activity of a cell cycle cyclin-dependent protein kinase to modulate the switch from G1 phase to S phase of the mitotic cell cycle.

Genes annotated directly (2):
- CCN1 (Ccn1p): acts upstream of or within, IEA
- CLN3 (cyclin): acts upstream of or within, IEA

Further genes annotated to more specific terms (12):
HMO1, GCN2, TOR1, CLB2, GCN1, HOG1, CDC28, CSC25, SFP1, AHR1, CDH1, PHO85

Identifier: GO:2000045
Parent terms: is a regulation of mitotic cell cycle phase transition; is a regulation of cell cycle G1/S phase transition
Regulates: regulates G1/S transition of mitotic cell cycle
Child terms with annotated genes: positive regulation of G1/S transition of mitotic cell cycle (4); negative regulation of G1/S transition of mitotic cell cycle (8)
